ETS1 (ETS proto-oncogene 1, transcription factor)
Homo sapiens, ChEA3 tissue library, circulatory

Content: genes co-expressed with the factor in samples of this tissue

Co-expressed genes (300):
IPCEF1, TLDC2, TXK, IKZF1, FYB1, CD3E, TRAJ36, RNF138P1, TRAJ31, PARVG, GVINP1, TRAJ40, TRAJ6, TRAJ21, TRAJ3, TRAJ16, TRAJ42, SELL, TCF7, LEF1, TRAJ17, SCN4A, SMCHD1, APOBR, TRAJ33,
TRAJ44, ATP5MC2P3, TRAJ38, FNDC9, DENND2D, FMN1, TRAJ41, CCNG1P1, NLRP6, ROCK1, FKBP5, C11orf65, FCRL1, CSF3R, BTLA, PNISR, KDM7A, SLED1, IKZF3, HNRNPH1, GLUL, TRAJ29, TRAJ37, TRBJ1-3, TRAJ23,
BCL2, RBBP8P1, TRAV27, ZNF831, NCKAP1L, RP4-673D20.5, TRAJ27, TRBV19, CXCL13, KCTD9P1, TRAJ11, ITK, TRAJ13, TRAJ10, DOCK8, NIPBL, GPR18, IL16, HSPE1P11, TRAJ19, SCML4, RP11-236F9.2, TMC8, SIGLEC10, PRKCB,
NKTR, TRAJ9, CCNL2P1, SLA, BTNL9, ADAM28, AC124914.3, ATXN7, SLC11A1, RP11-848G14.5, SLC5A12, DAPP1, CCL21, FAM185BP, STK4, RNF113B, TRBJ1-2, KBTBD11, TRAJ39, ATM, JAK3, CTD-2193P3.1, RP11-241M13.2, MTND5P5, CRLF3,
HOOK3, TBC1D10C, MYO3A, IGHVIII-2-1, IKZF2, TMPRSS4, RP11-497H16.7, KAT6A, RPL21P123, RP11-564A8.8, KLHL6, ZPBP2, RESF1, ARRDC5, OXNAD1, RP11-995C19.2, PDE3B, SSH2, RASGRP2, DLEU1, TRAV17, AQP7, RP11-182I10.1, TRAJ48, FCGR3A,
TRAJ12, SORL1, YES1P1, PARP11, RP11-188C12.2, RAPGEF6, RP11-1264N5.1, CHD2, SYK, N4BP2L1, MS4A1, CR1, GRK3, ANTXRLP1, NPIPB9, RP13-93L13.1, KANSL1, MARCHF1, FGD2, CD163, CD84, FDCSP, MAK, AL136097.1, GPR160,
RP11-737O24.3, TRBJ1-4, HNRNPA1P76, RP1-151B14.9, GPRIN3, RP11-677N16.1, TRABD2A, PDSS1P1, TREML5P, NPIPB5, CNOT6L, MTCYBP23, AP000769.1, RP11-380G5.3, IRAG2, MTATP6P11, DDI2, RP11-428G5.4, ATOSA, SHOC1, NIBAN3, CCDC88B, CAMK4, EDAR, RFX3,
DPRXP3, HNRNPU, USP15, SNX20, VMP1, SMG1, SLC25A21, LRRC37A3, TSHZ2, RNF138, HELB, RP11-317B3.2, PRRC2C, AC073052.1, CLMN, SAMHD1, IL10RA, GHR, MS4A4E, PHC3, LRRC37BP1, DMTF1, TRBV3-1, AC092881.1, GLT1D1,
KYNU, RDM1, NPIPB4, ZNF107, CNR1, ARL17B, RP11-428I12.1, RP11-203I2.2, POLR2J2, ZBTB25, MPV17L, ACSM2B, MTND4P23, NAIP, TC2N, RP11-386I23.1, NPAP1, CES3, TRAV1-2, CHD1, SMG1P7, KCNE1, IGFL2, IRAK3, SELENOP,
MTARC1, P2RY14, KCNJ13, ZNF90P1, GOLGA5P1, BMS1P17, RPGR, ZNF207, C9orf72, MCL1, BPIFA3, TRAJ7, GPR34, RP5-1049G16.4, SYNE2, RGS18, RP11-484L7.2, MGAM2, HSPE1P26, TRBJ1-5, ARG1, TRAJ8, CD300E, CH17-60O17.7, RP11-437B10.1,
TRAJ25, CD28, B4GALNT2, SLC10A2, GLYAT, CLEC4E, RP11-798G7.4, FCMR, LY9, KLKP1, TRAJ46, LRCH1, WAS, SIDT1, LCP1, RP11-848G14.2, N4BP2L2, TRBJ1-6, HECA, RP11-231N9.1, MED28, FHIT, RP11-632K20.7, MACROH2A1, MTCYBP11,
RP11-182I10.2, HMGN1P8, AL596220.1, SLC68A2P, KCNB1, PATL2, BANK1, TXNIP, TRGJP2, SCLT1, CYB5R4, ZNF292, RBMS1P1, SIGLEC1, AC017035.2, NSD3, N4BP2, TEC, ZFAND5, RP11-153M7.3, LCOR, CD226, NWD2, OR10G2, LHFPL5
